NatB complex
Mus musculus, Gene Ontology annotations

A conserved complex that catalyzes the transfer of an acetyl group to the N-terminal residue of a protein acceptor molecule that has a Met-Glu, Met-Asp, Met-Asn, or Met-Met N-terminus. In Saccharomyces the complex includes Nat3p and Mdm20p.

Identifier: GO:0031416
Synonyms: N-terminal acetyltransferase B complex
Parent terms: is a N-terminal protein acetyltransferase complex
Aspect: cellular component
Evidence codes: IBA biological aspect of ancestor; IEA electronic annotation; ISO sequence orthology

Genes annotated directly (2):
- Naa20 (N(alpha)-acetyltransferase 20, NatB catalytic subunit): part of, IBA; IEA; ISO
- Naa25 (N(alpha)-acetyltransferase 25, NatB auxiliary subunit): part of, IBA; IEA; ISO
